Pelodictyon luteolum DSM 273: curated Gene Ontology annotations
Source: UniProt-GOA
Evidence codes: ISS sequence or structural similarity

periplasmic space (cellular component, GO:0042597)
- Plut_0614 (Protein TolB homolog): located in, ISS
